Organism: Caenorhabditis elegans
Source: WormEnrichr library Phenotype AutoRIF Predicted zscore
Set type: genes predicted for the term from their co-expression with genes already linked to it

Genes (200):
kat-1, T28F3.8, F35C8.5, T21C9.6, nrf-6, nspg-9, gba-1, ctsa-1.2, erm-1, ttr-41, K09E2.3, pept-2, F46H5.7, hrg-11.2, dhs-3, bckd-1B, C05D2.8, ptr-24, csq-1, hmit-1.3, nspg-6, asp-5, ads-1, fpn-1.1, T08B1.1,
clec-65, srdh-1, gcst-1, tyr-4, kola-4, sptl-1, clec-160, ldp-1, ptr-21, aagr-2, gldc-1, pcp-1, elo-6, ctsa-3.1, Y37D8A.2, cest-31, acs-1, clec-1, hrg-11.4, act-5, col-160, cyp-34A8, cept-1, nspg-13, ugt-17,
daf-36, acl-7, lec-5, haao-1, pfas-1, C05D12.3, lron-7, cest-32, C26B9.5, slc-17.6, R09F10.1, gta-1, C49A9.2, del-6, apy-1, unc-27, exc-15, C31H5.6, rhr-1, spl-1, skpo-3, pmt-1, F56F10.1, hpo-6, nspg-10,
C46G7.2, ipgm-1, fbxa-156, R10H10.3, lbp-6, F38B6.4, clec-56, mfsd-13.2, klf-1, ZK1321.4, aat-4, zmp-4, R09H10.5, nspg-7.1, lipl-5, ttr-46, abt-4, clec-186, gcp-2.1, F55H12.4, dhcr-24, hpo-34, ltah-1.2, Y32F6A.5, cnnm-2,
cest-9.1, mct-3, fat-2, C23H3.2, cgr-1, F25E2.2, papl-1, fat-6, zipt-2.1, bas-1, irg-7, pgp-3, B0303.11, nep-17, pqn-22, cest-2.2, F35E12.10, M28.10, asp-2, rme-1, kola-5, bgal-2, nhr-27, Y7A5A.1, dct-6,
Y43C5A.2, acox-1.4, smp-2, F54D5.4, F28H7.3, hum-8, tre-3, lys-8, clec-63, elo-2, dod-19, catp-7, atic-1, H06H21.8, hrg-11.3, pbo-4, T21H3.1, F42G10.1, itr-1, oatr-1, eppl-1, bcat-1, pcp-3, ges-1, far-8,
cpl-1, asp-3, glt-1, far-2, atn-1, nas-11, ctsa-1.1, clec-50, clec-41, cest-25, F54E2.1, tba-4, abhd-3.2, tre-4, scav-1, pmt-2, tnt-2, clec-150, ptr-13, fshr-1, T10B5.7, ZK1320.3, cest-4, col-94, mans-2,
ampd-1, C01B10.3, pes-9, clh-1, Y32F6A.4, alh-8, fard-1, Y54E10A.17, dsc-4, ent-7, epic-1, kola-2, K12H4.7, aagr-1, ndg-4, pacs-1, AC3.5, cgt-2, vha-6, alh-6, C18B2.5, C29F3.7, T02C5.1, lev-11, acs-5

Set: pale
